Organism: Mus musculus
Source: TargetScan Mouse
Method: predicted from conserved seed matches in 3' UTRs; 8mer sites are usually the strongest, then 7mer-m8 and 7mer-A1

Predicted targets whose best site is 7mer-1a (137):
- Dennd5b (DENN domain containing 5B)
- Btbd7 (BTB domain containing 7)
- D430041D05Rik (RIKEN cDNA D430041D05 gene)
- Hpcal4 (hippocalcin-like 4)
- Adam23 (a disintegrin and metallopeptidase domain 23)
- Cfap65 (cilia and flagella associated protein 65)
- Actn2 (actinin alpha 2)
- Itga6 (integrin alpha 6)
- Cnot6 (CCR4-NOT transcription complex, subunit 6)
- Golga7 (golgin A7)
- Gpr85 (G protein-coupled receptor 85)
- Etv6 (ets variant 6)
- Ubxn7 (UBX domain protein 7)
- Svil (supervillin)
- Kctd3 (potassium channel tetramerisation domain containing 3)
- Ralgps1 (Ral GEF with PH domain and SH3 binding motif 1)
- Sparc (secreted acidic cysteine rich glycoprotein)
- Sidt2 (SID1 transmembrane family, member 2)
- Raph1 (Ras association (RalGDS/AF-6) and pleckstrin homology domains 1)
- Csgalnact2 (chondroitin sulfate N-acetylgalactosaminyltransferase 2)
- Slc16a2 (solute carrier family 16 (monocarboxylic acid transporters), member 2)
- Aqp4 (aquaporin 4)
- Ago2 (argonaute RISC catalytic subunit 2)
- Hlf (HLF transcription factor, PAR bZIP family)
- Slc25a44 (solute carrier family 25, member 44)
- Tnrc6b (trinucleotide repeat containing 6b)
- Adamts7 (ADAM metallopeptidase with thrombospondin type 1 motif 7)
- Ddx3y (DEAD box helicase 3, Y-linked)
- Spsb4 (splA/ryanodine receptor domain and SOCS box containing 4)
- Fstl1 (follistatin-like 1)
- Zfp641 (zinc finger protein 641)
- Sntb2 (syntrophin, basic 2)
- Cep97 (centrosomal protein 97)
- Grin2b (glutamate receptor, ionotropic, NMDA2B (epsilon 2))
- Ptprd (protein tyrosine phosphatase receptor type D)
- Shroom4 (shroom family member 4)
- Nufip2 (nuclear FMR1 interacting protein 2)
- Dynlt1b (dynein light chain Tctex-type 1B)
- Spry4 (sprouty RTK signaling antagonist 4)
- Cep85l (centrosomal protein 85-like)
- Schip1 (schwannomin interacting protein 1)
- Zc4h2 (zinc finger, C4H2 domain containing)
- Serpinh1 (serine (or cysteine) peptidase inhibitor, clade H, member 1)
- Fbxw2 (F-box and WD-40 domain protein 2)
- Sike1 (suppressor of IKBKE 1)
- E2f7 (E2F transcription factor 7)
- Nek10 (NIMA (never in mitosis gene a)- related kinase 10)
- Tfap2c (transcription factor AP-2, gamma)
- Col22a1 (collagen, type XXII, alpha 1)
- Adamts5 (ADAM metallopeptidase with thrombospondin type 1 motif 5)
- Lypla1 (lysophospholipase 1)
- Syt7 (synaptotagmin VII)
- Sdk1 (sidekick cell adhesion molecule 1)
- Fam78b (family with sequence similarity 78, member B)
- Plxna1 (plexin A1)
- Rnf122 (ring finger protein 122)
- Itga11 (integrin alpha 11)
- Frmd4a (FERM domain containing 4A)
- Med26 (mediator complex subunit 26)
- Ammecr1 (AMMECR nuclear protein 1)
- Ky (kyphoscoliosis peptidase)
- Urm1 (ubiquitin related modifier 1)
- Dpp4 (dipeptidylpeptidase 4)
- Homer1 (homer scaffolding protein 1)
- Gpr101 (G protein-coupled receptor 101)
- Ehd2 (EH-domain containing 2)
- Tspan9 (tetraspanin 9)
- Phlpp2 (PH domain and leucine rich repeat protein phosphatase 2)
- Irs1 (insulin receptor substrate 1)
- Kpna1 (karyopherin subunit alpha 1)
- Klf13 (Kruppel-like transcription factor 13)
- En1 (engrailed 1)
- Dynlt1f (dynein light chain Tctex-type 1F)
- Slc24a4 (solute carrier family 24 (sodium/potassium/calcium exchanger), member 4)
- Peak1 (pseudopodium-enriched atypical kinase 1)
- Dlgap1 (DLG associated protein 1)
- Jazf1 (JAZF zinc finger 1)
- Ina (internexin neuronal intermediate filament protein, alpha)
- Col1a2 (collagen, type I, alpha 2)
- Fgd4 (FYVE, RhoGEF and PH domain containing 4)
- Rras2 (RAS oncogene related 2)
- Gabpb2 (GA repeat binding protein, beta 2)
- Hnrnpf (heterogeneous nuclear ribonucleoprotein F)
- Mstn (myostatin)
- Dcaf12 (DDB1 and CUL4 associated factor 12)
- Smurf2 (SMAD specific E3 ubiquitin protein ligase 2)
- Plekha8 (pleckstrin homology domain containing A8)
- 4921524J17Rik (RIKEN cDNA 4921524J17 gene)
- Eif3j1 (eukaryotic translation initiation factor 3, subunit J1)
- Bltp3a (bridge-like lipid transfer protein family member 3A)
- Dcp2 (decapping mRNA 2)
- Hspg2 (perlecan (heparan sulfate proteoglycan 2))
- Kifc2 (kinesin family member C2)
- Pik3cb (phosphatidylinositol-4,5-bisphosphate 3-kinase catalytic subunit beta)
- Dnmt3b (DNA methyltransferase 3B)
- B3galt1 (UDP-Gal:betaGlcNAc beta 1,3-galactosyltransferase, polypeptide 1)
- Atxn1l (ataxin 1-like)
- Cenpb (centromere protein B)
- Ccdc85a (coiled-coil domain containing 85A)
- Tanc1 (tetratricopeptide repeat, ankyrin repeat and coiled-coil containing 1)
- Slk (STE20-like kinase)
- Fyn (Fyn proto-oncogene, Src family tyrosine kinase)
- Slc16a7 (solute carrier family 16 (monocarboxylic acid transporters), member 7)
- Fkbp4 (FK506 binding protein 4)
- Elavl4 (ELAV like RNA binding protein 4)
- Hdgf (heparin binding growth factor)
- Usp31 (ubiquitin specific peptidase 31)
- Akap19 (A-kinase anchoring protein 19)
- Nkiras2 (NFKB inhibitor interacting Ras-like protein 2)
- Ccdc88a (coiled coil domain containing 88A)
- Larp4 (La ribonucleoprotein 4)
- Emp1 (epithelial membrane protein 1)
- Mog (myelin oligodendrocyte glycoprotein)
- Fga (fibrinogen alpha chain)
- Cx3cl1 (C-X3-C motif chemokine ligand 1)
- Fmn1 (formin 1)
- Dynlt1a (dynein light chain Tctex-type 1A)
- Dynlt1c (dynein light chain Tctex-type 1C)
- Ube2h (ubiquitin-conjugating enzyme E2H)
- Cbx6 (chromobox 6)
- Mxi1 (MAX interactor 1, dimerization protein)
- Map2k6 (mitogen-activated protein kinase kinase 6)
- Camkk2 (calcium/calmodulin-dependent protein kinase kinase 2, beta)
- Gas7 (growth arrest specific 7)
- Rere (arginine glutamic acid dipeptide (RE) repeats)
- Naa60 (N(alpha)-acetyltransferase 60, NatF catalytic subunit)
- Zmiz1 (zinc finger, MIZ-type containing 1)
- Adam22 (a disintegrin and metallopeptidase domain 22)
- Fbxl18 (F-box and leucine-rich repeat protein 18)
- F11r (F11 receptor)
- Bcl2l2 (BCL2-like 2)
- Prkg1 (protein kinase, cGMP-dependent, type I)
- Zkscan4 (zinc finger with KRAB and SCAN domains 4)
- Reps2 (RALBP1 associated Eps domain containing protein 2)
- Xirp2 (xin actin-binding repeat containing 2)
- Hook3 (hook microtubule tethering protein 3)
- Faxc (failed axon connections homolog)

Predicted targets whose best site is 7mer-m8 (608):
1110002E22Rik, 9530068E07Rik, Abce1, Abhd18, Abhd4, Abi1, Acvr2a, Adam19, Adamts15, Adamts16, Adamts18, Adamts2, Adamts20, Adcyap1r1, Aff4, Ago1, Agpat4, Agtr2, Ahr, AI593442, Akain1, Akap13, Amer1, Amfr, Amot,
Angptl4, Ank1, Ank3, Ankrd13c, Ankrd49, Ap1g1, Ap4e1, Arfgef2, Arhgap28, Ark2c, Arl4a, Arl5b, Armc8, Arnt, Arpp19, Arrdc3, Arrdc4, Arvcf, Asic1, Asxl3, Atp1b1, Atp2b1, Atp2b4, Atp5mc1, Atp6v1a,
Atrn, Atxn1, Azin2, B230219D22Rik, Bace1, Bahd1, Bbc3, Bcl11b, Bcl7a, Bcl9l, Bcorl1, Bdh1, Bicd1, Birc6, Bltp3b, Bmpr1a, Brd3, Brd4, Brwd3, Bsdc1, Btg2, Btla, C1qtnf6, Ca3, Cacng4,
Camk1d, Camk2g, Camta1, Capn7, Cbx2, Cbx3, Cbx5, Ccdc117, Ccn4, Ccnd2, Ccnyl1, Cdc7, Cdk6, Cecr2, Celf2, Cemip, Cep68, Chfr, Chic2, Chmp6, Chsy1, Chtf8, Cilp2, Clcn5, Clec2l,
Clk2, Clpx, Cmpk1, Cnnm2, Cnr1, Col11a1, Col24a1, Col27a1, Col4a2, Col4a3, Col4a4, Commd2, Cops7b, Coro6, Cox10, Cpeb3, Cps1, Cpsf7, Creb5, Crispld1, Cse1l, Cspg4, Ctdspl2, Ctnnbip1, Ctnnd1,
Cuedc1, D16Ertd472e, Daam1, Dab2ip, Dbt, Dcaf10, Dcaf7, Dclre1b, Dcun1d5, Dcx, Ddah2, Ddx6, Dedd, Def8, Dennd1b, Dennd2c, Dennd4a, Dennd6a, Denr, Dgkk, Diablo, Diaph2, Dio2, Dip2b, Dip2c,
Dlgap2, Dolpp1, Dot1l, Drp2, Dtx4, Dusp2, Elmo2, Emb, Emc3, Emid1, Eml4, Emp2, Emsy, Enah, Enpp2, Eomes, Epb41l4b, Epha1, Ephb3, Eps15, Ercc6, Etv4, Exoc7, Ext1, Fam124a,
Fam131b, Fam149a, Fam168b, Fam184b, Fam219b, Fam76b, Fbn2, Fbrs, Fbxl20, Fbxo42, Fbxo7, Fbxw9, Fign, Fos, Foxo3, Foxp1, Fras1, Frem1, Fscn1, Fzd5, G6pc1, Gab1, Gan, Garre1, Gcc2,
Gfod1, Gid4, Gid8, Gjd2, Glis3, Gm10300, Gm20721, Gm28635, Gmeb1, Gmfb, Gng2, Gopc, Gpam, Grm4, Gsk3b, Gxylt2, H2ax, H2bw2, Hapln1, Hapstr1, Hcn1, Hdac4, Hecw1, Helz, Hepacam,
Hinfp, Hip1, Hmcn1, Hmgcr, Hmgcs1, Hmgn3, Hnf4g, Hnrnpul1, Hs3st3b1, Hspa4l, Htr1b, Htr6, Htr7, Hycc2, Ide, Iffo2, Il1rapl1, Impdh1, Ing2, Ing4, Ino80d, Insig1, Insrr, Isl1, Itgb1,
Jarid2, Jmy, Josd1, Kbtbd8, Kcna2, Kcnc2, Kcnh5, Kcnh7, Kcnip2, Kcnj12, Kcnk10, Kctd15, Kctd20, Kctd21, Kdm2a, Kdm4a, Kdm5a, Kdm5b, Kdm5c, Kdm6b, Kif3c, Kirrel1, Klf4, Klhdc3, Klhl25,
Klhl42, Klhl9, Kmt5b, Kpna4, L3mbtl4, Larp4b, Ldlrad3, Ldlrad4, Ldlrap1, Lemd2, Lep, Lgi2, Lif, Lims1, Lmln, Lmtk2, Lox, Loxl4, Lpgat1, Lrp6, Lsamp, Lsm14b, Ltbr, Luc7l3, Luzp1,
Lyl1, Mafb, Mafg, Map4k4, Mapk10, Mapk8, Mapkbp1, Mapre2, Marchf9, Mast4, Mat2a, Matcap1, Mblac2, Med12l, Med28, Mest, Metap2, Mfap2, Mga, Mideas, Mier3, Minar1, Mllt11, Mlxip, Mmp2,
Mob1a, Morf4l1, Mospd2, Mtif3, Mtss2, Mtx3, Mxd1, Mycn, Myo18a, N4bp2, N4bp2l1, Naa40, Nanp, Nckap5l, Ncoa3, Ncoa4, Ncor2, Ndrg4, Nebl, Nfatc3, Nfatc4, Nfib, Nfic, Nfix, Nkapd1,
Nkrf, Nktr, Nlgn3, Nlrx1, Nol4l, Npas4, Npffr1, Nrsn1, Onecut1, Onecut2, Orai2, Orai3, Osbp, Ostc, Oxct1, P2ry4, Paip2, Pakap, Parg, Pcdh17, Pcsk5, Pcyt1b, Pde3a, Pdgfa, Pdgfb,
Pdgfrb, Pdp2, Per1, Per3, Pex5, Pgap1, Pggt1b, Pgp, Phactr2, Phf21a, Phldb3, Pik3r1, Pik3r3, Pitpna, Pitpnm3, Plekha1, Plekhf2, Plod1, Plp1, Plppr4, Plppr5, Poglut2, Pole3, Pou2f2, Pou4f3,
Ppard, Ppargc1a, Ppip5k2, Ppm1d, Ppm1e, Ppp1r12b, Ppp1r13b, Ppp1r15b, Ppp1r3d, Ppp2ca, Ppp4r3b, Prickle2, Prkab2, Prkra, Proser1, Prr14l, Prrc2c, Prrt4, Psme4, Ptbp3, Pthlh, Ptprk, R3hdm4, Rab12, Rab14,
Rab15, Rab6b, Rap1gds1, Rarb, Rasal2, Rbfox2, Rbmx, Rcc2, Rcor1, Rel, Rest, Retreg3, Rev3l, Rfx5, Rgs8, Ric8a, Rlim, Rnd1, Rnd3, Rnf13, Rnf138, Rnf150, Rnf152, Rnf169, Rnf214,
Rnf217, Rnpepl1, Ro60, Ror1, Rps6ka3, Runx1t1, Rybp, Sack1f, Samd4, Sap30l, Sbf2, Scml2, Scn3b, Senp1, Serinc5, Setd5, Sh3bp5l, Sh3rf3, Shprh, Sidt1, Ski, Slc16a1, Slc1a2, Slc25a22, Slc30a10,
Slc30a3, Slc35b2, Slc39a9, Slc71a2, Slc7a1, Slc7a11, Slitrk3, Slitrk4, Smpd3, Sms, Snx11, Snx22, Snx24, Snx4, Socs7, Sox12, Spast, Spata2l, Sppl2b, Spry1, Sptan1, Spty2d1, Src, Srgap2, Ss18l1,
Ssc4d, Stag2, Strn, Strn3, Stx16, Stx1a, Syncrip, Sypl2, Syt14, Syt2, Taf5, Tbc1d13, Tbc1d7, Tbck, Tbx21, Tcf4, Tenm3, Tgfb2, Thoc1, Thoc2, Tiam1, Tmed9, Tmem127, Tmem151b, Tmem167,
Tmem169, Tmem183a, Tmem229b, Tmem255a, Tmem259, Tmem266, Tmem33, Tmem65, Tmem86a, Tmod3, Tmtc3, Tnfaip1, Traf3, Traf4, Trafd1, Trib2, Trim24, Trim37, Trim56, Trim63, Tspan14, Tspan4, Ttc14, Ttc9, Ttyh2,
Tubb2a, Tubb2b, U2surp, Ube2e3, Ube2k, Ubfd1, Ubiad1, Ubn2, Ubtd2, Ubtf, Unk, Upk1b, Usf3, Usp34, Usp37, Usp42, Vamp3, Vash1, Vash2, Vcl, Vps13a, Vps13d, Vps25, Vps26b, Vps36,
Vps37c, Wac, Wasf3, Wdfy1, Wdfy3, Wdr26, Wscd2, Xkr4, Xkr6, Xylt1, Ypel2, Ythdf1, Ythdf3, Ywhae, Zbtb10, Zbtb20, Zbtb40, Zbtb41, Zbtb46, Zbtb5, Zer1, Zfp24, Zfp292, Zfp36, Zfp362,
Zfp366, Zfp384, Zfp385c, Zfp609, Zfp652, Zfp91, Zfyve26, Zic5

Predicted targets whose best site is 8mer (304):
Slc43a2 Narf Prpf40a Gtf3c4 P3h1 Spns1 Dgkh Ybx3 Tnfrsf1a Dgkd Zfhx3 Nap1l3 Akap5 Gpr37 Cd46 Entpd7 Mex3b Akap17b Nup160 Gk5 Pdgfc Pxdn Wbp1l Ecpas Smim17
Lysmd1 Tmem132d Atg9a Stx17 Csrnp2 Eml6 Mybl2 Fam241a Nos1ap Otub2 Rfx7 Mxd4 Nrep Ak3 Pdik1l Lasp1 Or2ag2b Cdc42bpa Fam193b Mlkl Nav1 Pcdha10 Col3a1 Shroom2 Ppic
Ankrd52 Plag1 Acer3 Mief1 Rnf39 Pgap2 Gm9726 Ccnj Gpcpd1 Zhx3 Elf2 Oxtr Enho Nat8l Col4a5 Arf2 Zkscan7 Lsm11 Eml5 Pcgf3 Dtwd2 Fbn1 Dpysl5 Gpr156 Sh3glb1
Scamp5 Kif26b Natd1 Kmt5c Rnf19a Nexmif Sgk1 Ankrd13b Tet3 Bmf Hip1r Adamts12 Nckap5 Ddx3x Rmnd5a Elovl4 Nrg3 Dpysl2 Dctn1 Tectb Oxnad1 Clmn Pigm Mlf1 Appbp2
Zfp512b Icos Erc1 Tyw5 Unc13b Bsnd Camk4 Setdb1 Otud4 Ptp4a1 Kif26a Morc2a Col4a1 Ric1 Trim71 Adamts6 Atad2b Gtpbp2 Zdhhc5 Rhobtb1 Nudt11 Me3 Xkr7 Slc6a2 Dpp3
Col4a6 Ddi2 Samtor Hrk Plcxd2 Tet1 Hif3a Ago3 Tll1 Klhl28 Dnmt3a Col9a1 Prdm11 Mfap5 Ccdc80 Zfyve9 Calm3 Fam167a Sh3pxd2a Nav2 Slc19a3 Fbxw7 Ccnt2 Prelp Mark3
Nras Tfec Col2a1 Pitpnm2 Bach2 Prpf3 Col1a1 Mbtd1 Sfpq Col8a1 Adam12 Tmem236 Arhgap36 Tdg Cav2 Tasl Endou Klf12 Eln Apc Hcfc2 Nfia Nav3 Npas3 Apcdd1
Strn4 Foxn2 Zbtb34 Timcc Thsd4 Ireb2 Col6a3 Pan2 Fer Slc16a14 Dicer1 Mcl1 Islr2 Abcb6 Mmp16 Adamts9 Lamc1 Smtnl2 Dcun1d4 Prr5l Erp44 Tlcd5 Pmp22 Efna5 Col5a2
Ctc1 Gpr161 Kcnc3 Eva1b St8sia6 Zfp174 Sestd1 Bak1 Eif4e2 Zfp36l1 Zmym2 Fem1b Ccser2 Igf1 Frat2 Clock Kctd5 Arf5 Tmc5 Rpl5 Tfeb Aplnr Ifi30 Ndst1 Erlin2
Grip1 Dlg2 Slc5a8 Col19a1 Rlf Megf6 Pdhx Rora Marchf1 Ipo9 Tlcd3b Cldn1 Trp53inp1 Palm Has3 Ibsp Rsc1a1 Antxr2 Ammecr1l D630045J12Rik Timcc-ps2 Tarbp1 Col6a2 Col15a1 Slc31a1
Cyth3 Pi15 Mtmr4 Foxj2 Col5a1 Col5a3 Fermt2 Syn3 Stmn2 Shisal1 Erp29 Tmem178b Glis2 Gng12 Nsd1 Cd276 Akt3 Zfp282 Iffo1 Phc1 Tpk1 Rapgefl1 Stard8 Pura Abcc3
Zfp346 Tet2 Nova1 Gpr165 Sp1 Pten Adamts10 Kmt5a Zdhhc21 Brwd1 Nasp Adamts17 Lpl Slco5a1 Ccnl2 Rab40c Col7a1 Ntrk3 Kif18b Col25a1 0610030E20Rik Vegfa Rab30 Mfap3 Sgms2
Cdkl2 Acadl Zfp704 Zbtb47

microRNA family: miR-29-3p
